Gene set: inner CP in posteror frontal cortex (motor cortex)
Species: Homo sapiens
Database: Harmonizome dataset Allen Brain Atlas Prenatal Human Brain Tissue Gene Expression Profiles
Set type: tissue
Association: gene-tissue associations by differential expression of gene across tissues
Measurement: gene expression by microarray

High expression (759):
TMEM240, PSPN, SMPD5, SOSTDC1, DEDD2, BCAS3, CFL1P1, NEURL4, AFF3, MAPK12, PPP2R1A, NAPA, SUFU, ERICH1, EVI5L, ESR2, KLHL14, SPANXN5, OR3A2, TBC1D10A, APBA1, PA2G4, LOC100131532, AIMP2, NEURL2,
GCG, MEOX1, PPIEL, GTPBP1, SAP30BP, SLN, OTOR, RAB4B, GABRA4, CCDC137, GGA2, GSK3A, NDRG3, ADAMTSL3, DSCAM, SCYL1, YPEL4, UBALD1, RBFOX3, ACTR3B, PDAP1, TTLL1, STRADA, PEX14, UBE2QL1,
MRPS2, ADRM1, SYNDIG1, EIF4ENIF1, ANO4, TMEM115, EFCAB6, ACTR3BP2, PINX1, PLA2G2A, PRXL2A, MAPKBP1, UBL7, PAF1, BCAR1, KRTAP12-1, CAP2, CFHR4, PAFAH1B3, OTOA, FZD4, ATXN7L1, ZNF827, EXOC3, MRPL38,
GPR161, TRPC4AP, RAB40C, PSMD3, PART1, DHX30, APBB3, WNK2, PTOV1, NCKIPSD, CCR2, MYT1L, WWC1, PIAS4, YIPF3, ARHGEF25, KAT8, POU2AF2, SEMA7A, PCP2, GRB2, IER5L, ADCK5, MED25, CDC123,
CDK9, VARS1, LOC643923, NDUFA10, XPO6, NOVA2, BRSK2, TMEM8B, DDX24, USP10, LRWD1, TEPSIN, MED19, RPRM, EWSR1, DLG3, ZSCAN9, UVRAG, STXBP1, CNIH3, RNF8, PI4KB, SRGAP1, SMARCB1, CHMP2A,
RRP1, TCF25, RASGEF1C, ZNF589, YPEL3, ACD, SLC45A1, ALAS1, VPS33B, COPE, SLCO3A1, CIAO3, DDX56, CSRP2, ANAPC5, SF3B2, IGFBP2, TUBB7P, NXF1, RUNX1T1, RMC1, SPTAN1, TUBB4A, C19orf47, NHERF4,
TRIM11, EIF4H, EIF4A1P6, FARP2, RNF25, CDH6, CHPF2, LRSAM1, MON1A, ZFYVE1, FAM217B, POP7, RAD54L2, ESS2, VAC14, ARFGAP2, DLGAP4, EMD, ARHGEF18, AICDA, IDH3B, GDF1, PWP2, ATP13A1, AP1B1,
BTD, EIF4A1P4, CLEC4D, TBX21, MIEN1, TBCCD1, FLJ45079, WDR6, KDM1B, UBA1, CRY2, SETMAR, PTDSS2, MDH2, FAM120B, EFTUD2, CFL1, TSSC4, ELMOD1, SKIC2, CCDC136, SLX9P1, PPP2R2D, FKBP8, SMG5,
ANKLE2, NAG18, NEO1, ALKBH4, RNF113A, RCAN1, AHDC1, TUBGCP2, ZGPAT, PRCC, TTLL12, OVCA2, ATG13, RPAP1, NOC4L, TDRKH, WDR46, ANKZF1, TMEM89, C8orf34, PRPF40B, RNF214, KDM4A, GRPEL1, DDX49,
CORO1B, TRAP1, SHF, KIF3C, ACTR1A, LOC645181, OR2AK2, SLC20A1, NTMT1, TBC1D30, WBP2, TLE3, GTF2F1, BAIAP2, POLR3E, KCNQ5, JMJD7, ARHGAP39, PIP5K1C, DCTN1, BACH2, MIIP, BCL9L, ERAL1, LSG1,
CSNK1E, MCHR2, CTNNBL1, CABYR, PODXL2, ATXN2, DDX41, AHSA1, SETDB1, POLR2E, ELAVL3, PRPF6, USP21, EXTL3, IVL, ARHGEF11, KHK, CCDC12, KMT2B, VCP, UBXN7, C6orf15, BEGAIN, VPS28, PSMC5,
GDI1, EIF2B5, RUSC2, PIP4K2A, MANSC1, CXXC1, AKAP8L, MYLIP, ATG4B, ZNF629, KDM4B, ACTL6B, EIF3C, ZNF8, F8A1, NUDC, USP19, IWS1, NSDHL, FBXO44, MORC2-AS1, CCDC124, MARCKSL1, RASSF1, PPP5C,
SGCG, SURF6, CDK5RAP2, MOK, EHBP1, STIP1, NEDD9, GADL1, SEPTIN3, SUPT5H, USP5, TKT, NFKBIE, DUS2, DYNC1I1, IDH3G, TGFBRAP1, TRAPPC12, DDX39B, PRSS23, FARSA, ARK2C, HPS6, PPP1R9B, NAV2,
ACTL7B, SLC25A3, DDA1, TBP, NOP2, EPHB2, FLJ30901, TFIP11, SF3B3, ZNF428, PSMD7, AP3D1, SARS1, KAT5, SYMPK, SPRR2D, KDM2B, ELL2, CBS, ERI3, TUBB, INO80E, SHTN1, HAUS7, CHFR,
LRRC47, LINC02907, HECW1, TMEM11, PPP1R10, DNMT1, MACO1, MPV17L2, IPCEF1, DENND6B, LMTK3, PACS1, HARBI1, CASTOR3P, RNF40, COQ4, TUBBP6, NAA40, PNKP, PTPN1, LOC100288893, MRPS27, ATF4, RAD23A, SLC7A1,
INO80, H1-6, IK, EPHB6, PPP2R5D, SDHAP1, ARHGAP15, PDCD11, RPUSD2, MAMLD1, MTX1, POU6F1, NOL4L, PPME1, STX4, AP3B2, ACTN2, THAP3, PSMD1, APBB1, SUGP2, SAP130, HSP90AB1, RABL2B, BRME1,
PEX5L, RAC1, PPP1R1B, DAXX, TCTN2, PREB, ZMIZ2, GRP, RUVBL2, TRAF5, GGA3, PPM1G, CAPNS2, CUTALP, OR52N5, FEZF2, LRRC27, STX5, ARL8A, EIF2AK1, SESTD1, LOC100129321, ZNF48, CCAR2, NAV1,
LRRFIP2, TMED9, SPSB3, HERC3, PSMA5, SPTBN1, TTI1, RALYL, RND1, INTS12, CKAP5, ARIH2, AP1M1, EIF4A1, LOC401357, EPS8, BRD9, COG1, MCOLN1, CRMP1, RRP12, LONP1, TM6SF1, DDX28, MS4A2,
OSBPL2, PANK4, WDR74, NECTIN3, LOC283788, NMNAT2, RIC8A, ZNF574, FANCE, MACROD2, YJU2, FASTKD4, H2AC1, CARMIL3, SSU72, ALG12, TSPAN14, PTPN2, DHPS, CAP1, LOC100287590, NELFB, PES1, LMO7, NOP16,
TOMM40, DOHH, TRIM36, MGLL, SNX32, NDUFS2, SMYD5, TALDO1, POGK, AP4B1, TIMM44, CITED2, SIAH3, PER1, UBE2L6, SIN3B, GRINA, TELO2, LARP6, CHST12, PABPC3, PLEKHM1, MFHAS1, PCDHB10, PIK3CG,
RABL2A, SNTN, TERF2, TNPO3, BUD31, MC3R, TRMT9B, IBA57, IARS1, FAM225A, EPS15L1, GRAMD1A, UBAP2L, LRATD2, TMEM44, PEPD, AGPAT4, MACROH2A2, CYBC1, OR6C75, SDK1, TRIB1, CPN1, SLC25A22, LOC90784,
GIT1, GAREM1, PML, SSBP2, TRUB2, VSTM2L, DAGLB, MYO15A, HDAC6, PPIA, BRPF3, LMBR1L, SH2B1, BCL7B, KDM5C, GDF7, CRIP2, LOC256374, ITPRID1, CALM1, EMC8, CRAMP1, IGSF8, FKBP1A, METRNL,
PDILT, TMSB4X, BLOC1S3, KPNA6, ATP2A1, PTPRN2, LRFN3, WNT5B, C3orf49, SPPL3, WDR18, CCDC28B, LINC00938, ATP6V1E1, ZNF81, LIMCH1, SVOP, LAMTOR2, GATAD2B, YRDC, COPS7A, LDB1, DIRAS1, CICP22, PVR,
MTCL3, EML1, MTPAP, AP5Z1, KLHL22, PPIAP31, CARS1, REPS1, BAZ1B, LRRC14, PRR3, POTEI, NAF1, CHST15, GET3, MED22, MACROD1, NSFL1C, PHLDB1, DEPDC5, LRRTM2, IFT172, RBFOX1, ARPC5, AGRN,
MSL3, RFX1, PKIG, UBTF, ARHGDIA, SEPTIN5, NCDN, ALOX12P2, SH3GL3, LRFN2, HARS1, TMEM50A, COG4, CPNE6, ZFPL1, JAKMIP2, EIF2B2, SLC35F2, BTBD9, CLCN4, SGTA, VPS11, HACD2, PSMD11, LPAR2,
DPP3, CACTIN, GALE, GBE1, DAND5, DRAXIN, ATP1A3, ADCY2, C9orf78, LAGE3, MADD, DCTN3, DHX37, IMP3, GNB1, PICALM, SIRT7, TCEAL2, ZFTRAF1, MRPS6, CHMP6, ZBTB17, ELAC2, HS3ST2, CAMKK2,
SMPD1, CIAPIN1, POLR3D, PRR14, CLTA, TAL2, GPRIN1, KAT14, NLGN2, RNPS1, UBQLN4, MYC, HIRA, LOC100287015, SLC1A1, ZSCAN22, ARHGAP1, LUC7L, DUS3L, RAB11B, BPHL, YARS1, DLG2, CELF3, ABCF2,
DOP1B, GTF3C1, FEM1A, RALGPS1, LINC01556, XPO5, HID1, CAMKV, VPS39, AUP1, LOC727983, PRR19, AGAP3, GMEB1, PPP6R2, SUGP1, PRMT1, MOB2, MNT, CMIP, CD2BP2, PLEKHM2, ZBED4, GTF3C5, THEMIS2,
GBF1, PSMD13, LOC440434, STMN1, C11ORF48, DMAP1, SMS, MRPS11, CWC25, PTPRK, VPS16, METTL13, UBN1, UBE2Q1, MRPS18B, DHX38, LENG1, SLC8A2, SART1, TTF1, SCAMP3, LIMD2, KMT5A, FNIP2, LOC284242,
PLPPR3, TBCD, LOC645937, MAP7D1, PIP4K2B, CIZ1, CNOT3, GMPPA, CYTH2, FHL2, CDK11B, CORO1A, C1QBP, KLF11, PCDHGA12, LMX1A, FHL3, ME3, CDK5RAP1, PFKL, ENDOG, C12orf43, HR, ZNHIT2, KCNV1,
MPND, BAG5, ROGDI, TMEM222, PASK, RNH1, C11orf68, BASP1-AS1, CLASP1

Low expression (338):
ETFB, SERPINA5, PIWIL2, DCSTAMP, GOLPH3L, RASSF10, PTAR1, F13A1, PLAAT2, PCGF5, TYMSOS, OR1F1, CIROZ, UBE2N, NXT2, SNX13, CD68, GASK1B, IL17RB, SELP, CDK6, LTBR, ADD3, PRDM5, CCL16,
ANAPC16, MYO3B, MS4A4A, LINC00687, CREBL2, BTN3A2, ECHDC2, PAG1, GPR3, CNN1, KIF1B, LOC646890, CTNNB1, PNP, C5, EVI2A, DOCK1, RHBG, KDSR, LPO, PDE3B, RIN2, MLC1, UNC93B5, APOL4,
LRBA, FOXJ1, MYO6, LAMP2, SMIM3, PATJ, OLR1, SHC1, YME1L1, SULT1C4, SNX2, TEAD1, FOXA1, FAH, ZFP36L1, S100A4, C14orf132, ACOT13, LY96, PIK3R6, MYL6, ELN, NEK7, CKS1BP6, SUSD2,
PRKCA, SLC7A11, PLP1, SLFN11, IFI27L2, GJA1, LRRC25, IFI27L1, PLOD2, RAPGEF6, LRP10, XPO1, LPAR4, UGT8, TCF19, TMEM126B, H4C8, NKX6-2, SUCLG2, ACAP2, ACOT11, LILRP2, STAT5A, PLA2G4E, HAMP,
PTCH2, RAB34, IFNL1, ACADVL, EGFR, F3, RAB13, DOCK11, PYGM, TMEM174, GMFG, TSPY1, TMEM123, HLA-DPB1, DLG1, LATS2, SLC4A4, FLT3LG, UTRN, SLC2A4RG, TP53I13, SLC6A13, TBX5, RNLS, OVOS1P,
ERAP2, MROH1, CKS1B, B3GNT9, B2M, ITPR2, IFI44L, ITGB4, CEP83, GJB2, C4A, NUPR1, FKBP14, PPP1R3G, SOX2-OT, TLE1, BUB1B, CEBPD, MGC16275, SGCD, PEX19, BDH2, OSTCP1, ZNF816, JAG1,
LOC727799, HAPLN3, FOS, IFI44, PLAAT4, ODF4, PARD3B, IMMP1L, RWDD3, SORD, ALDH3B1, HMGN5, CRYZ, C2CD4B, RNF144B, OLFM4, MPP7, PIP, CDCA3, SIX3, DLK1, PPP1R3B, WNK4, MFSD1, FOXL1,
COL11A1, KITLG, INSIG2, PAIP2, FCGR3B, LGALS1, PAM, PRMT9, MSLNL, CDCA7, USP18, MPDZ, NOL3, EYA4, MOV10, HAS2, RTP2, CLMB, USP41P, REXO1, HTR3C, OR8U9, POC5, HSD11B2, TMTC4,
ERBB2, ANKRD20A5P, FBN1, CCDC102A, IFIT1, CDKN2A, ELMO3, PDLIM5, EEA1, KAT2B, CTSH, CALCRL, GPC5, CHST9, CXCL2, NHLH2, TP73, NFKB1, SNAI3, RNASE4, TNFAIP8, GALP, COX16, MAP3K20, MFGE8,
INAVA, ACSS1, TSPAN12, ADAM9, PYGL, C16orf89, FUBP3, HLA-L, NCK1, LMOD1, EDNRA, TMTC3, QKI, LAIR1, SLC37A2, CATSPER3, IRF5, SAMD11, TMEM181, ADH1C, LEF1, MMP2, MDFI, UMAD1, PAQR6,
C1orf54, TTYH2, CYP19A1, FLJ13224, MTM1, CTNNAL1, WNT1, HKDC1, TGFB1, LPIN1, ASPDH, DEFB104A, CDCA8, PLA2G4A, PSRC1, LINC00260, ATOSA, ITGAL, ZFHX4, HCG22, SCIN, SLC26A2, MT1B, GPX8, VSTM4,
ISG15, ARL4A, SLC12A4, SEPTIN2, EMC2, PAGE5, SELENOP, TMBIM1, PTAFR, OAZ3, IMPACT, SOX2, PGAP1, CBX5, PALLD, PLD5, SOX9, SVIP, EEPD1, MFAP3L, LRIG1, FPR1, ERMP1, GCNT2, FAM107A,
FOLR1, RCN2, LAPTM4B, CCDC8, TRIM34, SLC15A3, GLUD1, ATP1A2, SLC25A24, HMMR, CNN2, AOC4P, FBXL7, LMO2, CDH5, LPAR6, CIT, PTPRG, FAM199X, PTF1A, SAMD9, METRN, PSMD12, OGFRL1, MERTK,
ITGA6, SIX4, LILRB3, RUNX3, HRH1, SMIM10, HSD3B7, SH3TC1, PPIC, FGL1, POLR3B, CD3D, NDNF
